# Acute pancreatitis

Organism: Rattus norvegicus
Source: miEAA, MNDR mature

microRNAs (7):
- rno-miR-217-5p
- rno-miR-216a-5p
- rno-miR-138-5p
- rno-miR-122-5p
- rno-miR-375-3p
- rno-miR-214-3p
- rno-miR-148a-5p
